Organism: Homo sapiens
Source: Human Phenotype Ontology gene annotations

Genes with this phenotype in their diseases (1):
- SALL1 (spalt like transcription factor 1): Townes-Brocks syndrome 1 (OMIM:107480)

Phenotype: Pseudoepiphyses of second metacarpal
Identifier: HP:0006179
Synonyms: Extra bone on end of second long bone of hand; Pseudoepiphysis of the 2nd metacarpal
Parent terms: is a Metacarpal pseudoepiphysis; is a Abnormality of the epiphysis of the 2nd metacarpal
